# Smyd1 (SET and MYND domain containing 1)

Organism: Mus musculus
Source: TFLink, small-scale evidence

Targets (1):
- Hand2 (heart and neural crest derivatives expressed 2): inferred by curator [TRRUST]; PMID 29087512, 11923873
